# acylglycerol O-acyltransferase activity

Organism: Sus scrofa
Source: Gene Ontology annotations
Aspect: molecular function
Evidence codes: IEA electronic annotation

Catalysis of the transfer of an acyl group to an oxygen atom on the acylglycerol molecule.

Genes annotated directly (2):
- PNPLA2 (patatin like phospholipase domain containing 2): enables, IEA
- PLA2G15 (phospholipase A2 group XV): enables, IEA

Further genes annotated to more specific terms (18):
LOC100624333, AGPAT4, GPAT3, DGAT1, LPCAT2, LCLAT1, PNPLA3, AGPAT3, DGAT2, MOGAT1, AGPAT1, ABHD5, LOC110259135, MOGAT2, PNPLA4, A0A287A5H8, AGPAT2, LPGAT1

Identifier: GO:0016411
Parent terms: is a acyltransferase activity, transferring groups other than amino-acyl groups
Child terms with annotated genes: 1-acylglycerol-3-phosphate O-acyltransferase activity (9); 2-acylglycerol O-acyltransferase activity (7); diacylglycerol O-acyltransferase activity (7); mono-olein transacylation activity (2); diolein transacylation activity (3)
